Organism: Macaca mulatta
Source: Gene Ontology annotations
Aspect: biological process
Evidence codes: IBA biological aspect of ancestor

Genes annotated directly (1):
- SYCP1 (synaptonemal complex protein 1): involved in, IBA

GO term: lateral element assembly
The cell cycle process in which lateral elements are formed. Axial elements form a proteinaceous core between the two sister chromatids of each chromosome; the two axial elements then connect along their entire lengths by fine fibers known as transverse filaments, forming the lateral elements.
Identifier: GO:0051878
Parent terms: is a cellular component assembly; is a meiotic cell cycle process; part of synaptonemal complex assembly
